Set: resectable
Species: Homo sapiens
Database: Harmonizome dataset GeneRIF Biological Term Annotations
Set type: biological term
Association: gene-biological term associations from literature-supported statements describing functions of genes
Measurement: association by literature curation

Genes (26):
- ALDH1A1 (aldehyde dehydrogenase 1 family member A1)
- ALK (ALK receptor tyrosine kinase)
- ARL6IP5 (ARF like GTPase 6 interacting protein 5)
- CA9 (carbonic anhydrase 9)
- CCR7 (C-C motif chemokine receptor 7)
- CDKN2A (cyclin dependent kinase inhibitor 2A)
- CEACAM5 (CEA cell adhesion molecule 5)
- EBI3 (Epstein-Barr virus induced 3)
- EGF (epidermal growth factor)
- EP300 (EP300 lysine acetyltransferase)
- ERBB2 (erb-b2 receptor tyrosine kinase 2)
- IL12A (interleukin 12A)
- LGALS1 (galectin 1)
- MMP9 (matrix metallopeptidase 9)
- MUC16 (mucin 16, cell surface associated)
- PTGS2 (prostaglandin-endoperoxide synthase 2)
- RB1 (RB transcriptional corepressor 1)
- RRM2 (ribonucleotide reductase regulatory subunit M2)
- SDC1 (syndecan 1)
- SLC3A2 (solute carrier family 3 member 2)
- SLC7A5 (solute carrier family 7 member 5)
- SMAD4 (SMAD family member 4)
- TIMP1 (TIMP metallopeptidase inhibitor 1)
- TNF (tumor necrosis factor)
- TP53 (tumor protein p53)
- XRCC1 (X-ray repair cross complementing 1)
